PRDM4 (PR/SET domain 4)
Homo sapiens, ChEA3 tissue library, ovary

Content: genes co-expressed with the factor in samples of this tissue

Co-expressed genes (300):
PTPN11, ELOVL2, NETO2, CRY1, CNTF, CORO1C, RHOBTB3, FEZ2, PGBD1, FAM168B, UTP20, PAFAH1B1, POLR3B, MCIDAS, RNGTT, TRAM2, UBE2J1, TCP11, SLC25A3, SYNCRIP, BARHL2, PSME3, RNF145, SHCBP1, ULK4P3,
PRDM13, CDC7, SEPTIN10, TMEM185B, BMS1, BUB1, KPNB1, COCH, AMOTL2, FBXW11, CLIC4, FUBP3, OXSR1, OR10A6, GNGT2, CKAP5, GTF3C4, UBE2G1, CDV3, CTPS1, CTC-455F18.3, BLTP3B, XAGE1B, CS, FHL2,
GABRA5, SOX1, GPR176, NLRP10, C9orf40, NSF, FABP5P7, PRMT9, ATP2A2, VN1R82P, AMMECR1L, INPP4B, ASAP1, RP11-89K11.1, SMIM13, STEAP1B, SNAPC1, PDE1C, CKAP4, MYBL1, SMARCD1, ABCE1, ALX1, RAB3GAP1, CNOT1,
EXT1, RP11-215A19.2, TSR1, XAGE1A, LAYN, CIT, SLC36A4, NAP1L1, RAD18, RFLNB, SH3GL3, PPP1CC, BAG2, RP11-408P14.1, ATXN1L, ANKRD20A10P, SPAG9, SUPT16H, CATSPERZ, PPP2CA, ELOVL4, AJUBA, KPNA3, CCN1, TTL,
ANKRD13A, KCTD10, PTPN9, POP1, GDAP1, UAP1, INO80, DIAPH3, LUZP1, AC108463.2, OR2T32P, IPO5, SMG8, PATL1, MARK1, CBX1, RPL7AP10, LIMA1, EEF1A1, RP11-864J10.2, SLC16A1, UBQLN1, OR2T8, DYNC1LI2, LA16C-349E11.1,
EPHB1, GRSF1, UCHL1, PRR11, NMT1, DUXAP8, RP4-800M22.1, SCRN1, SLC25A24P1, TAF5, MPRIP, RP11-163O19.8, ARHGAP10, GTPBP4, LARP1, PRPS1P2, DUSP3, ARHGAP11A, E2F7, DUXAP4, MKRN2, OTOP2, ZBTB2, PSG9, DENR,
RBFOX2, PRPF8, BDNF, SPATA9, SSRP1, RUSC2, TPX2, MAP4K4, NKX2-1, CRK, PDSS1, ZNF804A, HSPB2, TRIM58, BBS7, RP11-561N12.6, NRDC, MCTS2, GTF2H2B, SLC35G1, RPL23AP97, ERCC6L, NBPF8, STAG3, ADIPOR2,
ELAVL2, EZH2, NUP153, IPO11, ZFP91, SLC6A15, RALB, DESI2, ECPAS, TEX261, HTATSF1P2, ZKSCAN2, CEP85, ZC3H7A, MGAT2, CDK2, NAE1, AHCTF1, NUDT21, SAE1, MYO1C, CCDC93, RAB23, DLC1, NKX3-2,
PWP1, IL18, LRRC59, ANKRD63, CFL2, GOLGA8VP, TTK, MTRF1L, BUB1B, MED1, RANP1, IGF2BP2, PABIR1, CCNA2, HMGB3P13, MAPRE1, NAA35, PICALM, GPRIN1, RBM24, TASOR2, TLCD4-RWDD3, SPMIP4, RP11-415I12.2, NCAPG2,
WDR5, ELOCP19, ALKBH8, ZNHIT6, UTP18, TBX20, RANBP9, RAD23B, WDR82, TXNRD1, TEAD1, AP2B1, FDX1P1, CCDC112, FAR1, E2F3, RP11-529F4.1, TFPI2, RP11-835E18.4, MLEC, CCDC43, NRK, SFTA3, EIF3J, PPP6C,
SGPP1, RPL36AP15, CTD-2561J22.3, B4GALT6, CDC6, CDC27, HNRNPA1, RRP1B, DHX40, FRMD6, CBFB, RP11-686D22.3, OXTR, RTN1, PA2G4, POGLUT3, PPP2CB, RGS7BP, RTN4, PRPS1, POLR3G, UBE2Z, EXOSC9, AC073464.7, NEFH,
GSTM3P1, HMGA1, FBXO30, SRP68, DNMT1, PPP1R18, GPAT4, PSMA2P3, SLC7A6, PPP4R4, TEX56P, HSPA13, TTBK2, ZW10, DDX1, RBM17, QKI, RP1-186E20.1, SKIC3, GJC1, SPDL1, QRFPR, RP11-529K1.3, DCUN1D5, USP7
